TG(16:1(9Z)/18:2(9Z,12Z)/20:4(5Z,8Z,11Z,14Z))[iso6]
Homo sapiens, Harmonizome dataset HMDB Metabolites of Enzymes

Link: http://www.hmdb.ca/metabolites/HMDB05447
Set type: metabolite
Association: protein-metabolite associations by manual literature curation
Measurement: association by literature curation

Genes (30):
- PNLIPRP1 (pancreatic lipase related protein 1)
- CPT2 (carnitine palmitoyltransferase 2)
- LIPE (lipase E, hormone sensitive type)
- LPL (lipoprotein lipase)
- PNPLA4 (patatin like domain 4, phospholipase and triacylglycerol lipase)
- LIPA (lipase A, lysosomal acid type)
- P4HB (prolyl 4-hydroxylase subunit beta)
- MOGAT1 (monoacylglycerol O-acyltransferase 1)
- PLB1 (phospholipase B1)
- MTTP (microsomal triglyceride transfer protein)
- PNLIP (pancreatic lipase)
- PNPLA3 (patatin like domain 3, 1-acylglycerol-3-phosphate O-acyltransferase)
- MOGAT2 (monoacylglycerol O-acyltransferase 2)
- MGLL (monoglyceride lipase)
- LIPG (lipase G, endothelial type)
- CPT1A (carnitine palmitoyltransferase 1A)
- PNLIPRP2 (pancreatic lipase related protein 2 (gene/pseudogene))
- PLIN4 (perilipin 4)
- CPT1B (carnitine palmitoyltransferase 1B)
- PNLIPRP3 (pancreatic lipase related protein 3)
- DGAT1 (diacylglycerol O-acyltransferase 1)
- APOC2 (apolipoprotein C2)
- CEL (carboxyl ester lipase)
- PNPLA2 (patatin like domain 2, triacylglycerol lipase)
- GPAT3 (glycerol-3-phosphate acyltransferase 3)
- CES1 (carboxylesterase 1)
- DGAT2 (diacylglycerol O-acyltransferase 2)
- LIPC (lipase C, hepatic type)
- LIPF (lipase F, gastric type)
- MOGAT3 (monoacylglycerol O-acyltransferase 3)
